# hormone biosynthetic process

Organism: Xenopus tropicalis
Source: Gene Ontology annotations
Aspect: biological process
Evidence codes: IBA biological aspect of ancestor

The chemical reactions and pathways resulting in the formation of any hormone, naturally occurring substances secreted by specialized cells that affects the metabolism or behavior of other cells possessing functional receptors for the hormone.

Genes annotated directly: involved in, IBA (6):
cyp1b1 cyp1d1 cyp21a2 cyp1a1 cyp17a1 cyp1c1

Further genes annotated to more specific terms (19):
- asmt (acetylserotonin O-methyltransferase)
- cyp11a1 (cytochrome P450 family 11 subfamily A member 1)
- cyp24a1 (cytochrome P450 family 24 subfamily A member 1)
- cyp27a1 (cytochrome P450 family 27 subfamily A member 1 gene 1)
- cyp27a1.3 (cytochrome P450 family 27 subfamily A member 1 gene 3)
- cyp27c1 (cytochrome P450 family 27 subfamily C member 1)
- hsd17b1 (hydroxysteroid (17-beta) dehydrogenase 1)
- hsd17b12 (hydroxysteroid (17-beta) dehydrogenase 12)
- hsd17b2 (hydroxysteroid (17-beta) dehydrogenase 2)
- hsd17b7 (hydroxysteroid (17-beta) dehydrogenase 7)
- il17d (interleukin 17D)
- LOC100491569 (retinol dehydrogenase 8)
- LOC100496967 (1,25-dihydroxyvitamin D(3) 24-hydroxylase, mitochondrial)
- LOC101731070
- LOC116407844
- rdh8 (retinol dehydrogenase 8)
- srd5a1 (steroid-5-alpha-reductase, alpha polypeptide 1 (3-oxo-5 alpha-steroid delta 4-dehydrogenase alpha 1))
- srd5a2 (steroid 5 alpha-reductase 2)
- XB1000829 (uncharacterized XB1000829)

Identifier: GO:0042446
Synonyms: hormone anabolism; hormone biosynthesis; hormone formation; hormone synthesis
Parent terms: is a biosynthetic process; is a hormone metabolic process
Child terms with annotated genes: C21-steroid hormone biosynthetic process (9); androgen biosynthetic process (3); estrogen biosynthetic process (6); melatonin biosynthetic process (1)
